Organism: Mus musculus
Source: MSigDB 2026.2.Mm, GO biological process

Members (10):
Map1a, Kif5a, Neto1, Mecp2, Kif5b, Kif5c, Mapk8ip3, Hspb1, Dlg2, Rab27b

Gene list: GOBP_PROTEIN_LOCALIZATION_TO_PRESYNAPSE
protein localization to presynapse
Exact source: GO:1905383
